Organism: Macaca mulatta
Source: Gene Ontology annotations
Aspect: biological process
Evidence codes: IEA electronic annotation

Genes annotated directly (2):
- RHEX (regulator of hemoglobinization and erythroid cell expansion): involved in, IEA
- MT1X (metallothionein 1X): involved in, IEA

Further genes annotated to more specific terms (5):
- EPO (erythropoietin)
- EPOR (erythropoietin receptor)
- JAK2 (Janus kinase 2)
- KIT (KIT proto-oncogene, receptor tyrosine kinase)
- STAT5B (signal transducer and activator of transcription 5B)

GO term: cellular response to erythropoietin
Any process that results in a change in state or activity of a cell (in terms of movement, secretion, enzyme production, gene expression, etc.) as a result of an erythropoietin stimulus.
Identifier: GO:0036018
Parent terms: is a response to erythropoietin; is a cellular response to cytokine stimulus
Child terms with annotated genes: erythropoietin-mediated signaling pathway (6)
